# STAT2 (signal transducer and activator of transcription 2)

Organism: Homo sapiens
Source: ChEA3 tissue library, hematopoietic
Content: genes co-expressed with the factor in samples of this tissue

Co-expressed genes (300):
CDK5P1, CCL27, RP11-235E17.5, WFDC2, FAM86HP, CHCHD2P2, RP11-278L15.3, CBX3P8, ANO4, INTS4P1, CDK5, RP11-185J20.2, TYRL, RP11-432M8.21, AC007256.5, OR5D13, FAM8A3P, VIPR1, SIGLEC16, TMEM114, EZH1, PLEKHA1, RAB24, HNRNPA3P8, RP11-574M7.2,
RPL26P9, LILRB3, ANKFY1, PIGO, THAP7, KRABD4, AC073476.1, FAR1P1, YIPF4, RP1-300I2.2, C1QTNF5, ARMH3, FAM24B, OR8B7P, VRK2, RP11-113D6.3, HPCAL1, KRT18P48, HNMT, WDR70, OTC, CUL5, HDAC3, FABP5P12, MTND6P19,
GM2AP1, SPZ1, LMBR1L, GLT6D1, SMCO1, PRORP, RPL7L1P11, ADAP2, RP11-452K12.6, OR11H1, RPL21P107, AP1S2, DNPEP, RP5-988G15.1, RPL7AP25, CHCHD2P6, PPIAP24, OR7E31P, TOP3A, DDN, SPMIP5, SLC43A2, HMGN2P46, TNFSF8, C16orf78,
RETREG3, SIGLEC20P, AC092664.1, RPS15AP32, SLA2, USE1, ACMSD, ARHGEF10L, SGTB, RP11-18B16.1, ZNF408, RAP1A, KCTD20, POLR3A, STXBP3, MYCL, GRSF1, MAPT, CENPP, PSMD13, GIMAP5, RP11-641A6.5, PGA4, XXBAC-BPG13B8.11, ITIH5,
WI2-88277B6.1, RPS3AP24, RP11-454K7.2, CCT7P1, GNG5B, RP11-688D15.1, RP11-385M4.2, WBP1LP7, FAM151B, GAPT, ZDHHC7, RNF157, AC009963.6, SPDYE10, AC074141.3, RP11-790I12.6, RP11-269C4.1, SBSN, KCNJ1, MITD1, AL353662.1, PCDHAC1, ZNF532, TICRR, ANKMY2,
CCDC191, TMPRSS4, RP11-360O19.5, CUX1, RP11-463O9.1, APOL6, RP11-213G2.1, RP11-718B12.1, RP11-311D14.1, TET2, RINL, SMIM21, H2BC26, KRTAP9-6, FMO4, BMP2KL, RP11-217O12.1, PIK3AP1, NDUFV3, SNTG1, ABCC3, SLC9A7P1, FCER1G, RP11-375N15.1, KCNG1,
HSBP1L1, USP17L15, PPP1R14D, FGD2, NCK1, ERAL1, HMGB1P39, L1TD1, CNGA1, GCH1, PRR15, BMP2K, EFCAB14P1, FAM204A, OR4A2P, RP11-467L13.4, WDR17, SPIRE2, HNRNPDLP2, RPL23AP73, TYK2, NPY1R, RP11-361M4.1, NR1I3, DDX50P2,
RPL23AP27, PABPC1P2, IL4R, INGX, SLC35F6, ELOCP33, TAT, CELP, ZDHHC6, ZNF383, MALT1, TUBBP2, CLBA1, RP11-374M1.9, MYCBPAP, AKAP9, NDUFB8P1, WDR72, OPHN1, AKR1B1, SSH2, TYSND1, SCAMP4, MRPS15, ZNF677,
TSPAN19, SIDT1, TJAP1, FASTKD5, NUCKS1P1, CTD-2027G2.1, SPECC1L-ADORA2A, SHOC1, NBPF9, SIGLEC17P, CA6, ACP7, SNX15, CTD-2014N11.1, APOBEC3D, CPNE2, ATP6V0D2, DOCK6, STAM2, ARL5C, POFUT4, RP11-152C15.1, ADGRG2, MEFV, PLA2G4D,
NRDE2, LILRA5, NOS1, SLC51A, RP3-352A20.1, NTAQ1, PCDHB11, RND1, ATP1B4, RP11-844G16.1, ZDHHC24, NLRP11, RP11-226E21.4, RPL12P30, PRSS16, UNC5A, GSTZ1, SEC14L6, C2orf92, SCIMP, PNLIPRP1, AVL9, RP11-259P15.3, METTL25B, NXF1,
CYP2W1, EPHX4, RP11-551L14.4, NAP1L6P, ANKRD62, TOMM20P1, TOR1AIP2, VSTM4, RP11-707M1.9, ZNF483, KDM1B, CPXM2, TAGAP, ARHGEF15, RP11-383G6.4, GABBR1, MORC4, ALDH7A1P1, RELB, CCDC142, PUS7L, EPPIN, TMPRSS7, IL17RD, CFAP20,
TLE2, BCL2L2-PABPN1, CCL15, METTL2B, FBXO48, DDX50, TXNP1, NRXN3, BTNL9, MAP3K13, IFT22, PCDHA10, SLC6A16, TNFRSF9, KCNJ6, C5AR2, COG8, EFCAB12, CRISPLD2, NFKBIB, PTCD2, PGBD5, SEMA3E, COLEC12, PLEKHG5
